FSH
Homo sapiens, miEAA, TransmiR Transcription factors precursor

microRNAs (3):
hsa-mir-143, hsa-let-7a-5p, hsa-mir-15b
